Gene list: J82 URINARY TRACT TenPx40
Species: Homo sapiens
Database: Enrichr library CCLE Proteomics 2020
Set type: proteins with high abundance in a cell line or tissue by mass spectrometry
Resource: https://portals.broadinstitute.org/ccle

Genes (423):
SLC6A6, HPRT1, CDC25C, RIMOC1, FADS3, KATNIP, SH3RF1, SHH, AP5S1, CDC42EP4, WDR44, COL9A2, LLGL1, TSC1, MAP3K7, IL2RG, MARK1, HEG1, KCNQ1, G6PD, GFRA1, WWTR1, CALB2, TOR1AIP2, IRF7,
TCEAL5, TCP11L1, TSEN15, ITGA5, PRNP, SMCR8, FAM219A, PPP6C, DEPDC1B, PDCD1LG2, GLRX, RASSF7, TRADD, NOTCH2, NQO1, MX1, MKNK1, MGARP, STARD13, FOCAD, TUBA1C, RTBDN, TYMS, CCDC180, ATF6B,
SEC61B, ZC3HAV1, CEBPB, HSPB1, HGS, SAR1A, C1orf198, RAB9B, DNAJB4, PLSCR4, TUBB2A, RIGI, ZNF749, AK1, TUBA3C, AMOTL2, TUBB, TTC9C, GOSR2, TRIM58, CPNE1, RNF213, PFKP, PSMD5, ECD,
N4BP1, TTI1, METTL6, PRICKLE3, FRS2, TP53BP2, KCTD2, TXNRD1, TUBB4B, MED27, RUBCN, CTIF, HAUS7, PIR, DUSP3, PPP1R15B, RNF114, TDRD7, DYNLRB1, PRPS1, BICD2, RAPH1, GSTT2, ISG15, TUBB3,
MPZL1, TTC28, CCDC22, STXBP6, OSBPL1A, HMOX1, FILIP1L, ARF4, LUM, UEVLD, CTPS1, DYNC2I2, PSMB1, NACA, DMXL2, MTSS2, FAT4, CSE1L, BCL7B, FAM53C, SQSTM1, ALDH1L1, COL3A1, TMUB2, GPSM2,
EIF4G1, ANXA5, CYTH2, AKR1D1, FPGS, TSEN34, NEMP2, LURAP1L, RIPK1, ZFAND5, PLAG1, DYNC2H1, PARP14, TAP2, KMT2B, TRIM5, STAU1, COL5A1, TOR1B, ABL2, SLC31A1, PPP2R1A, TFG, TAX1BP3, ZNFX1,
RCN1, FGF1, SPARCL1, CAMKK1, NEDD1, TPMT, CSF1, AQP5, TCEAL3, COMMD9, PKHD1L1, SLC6A11, RABGAP1, FTL, IDI1, EIF5A2, PSG6, MOCS3, PRDX6, ZNF148, MCOLN1, MAP4, ZYX, CCNB2, PAPSS2,
PDGFRB, UBL7, LAYN, PLSCR1, CHD2, MAPK7, SULF1, ACAT2, TNIP2, CCDC14, SNTA1, TBC1D25, EBF4, HELZ2, FBXO30, IFIT3, TNFRSF11B, DVL2, GNB5, HMGCS1, ITSN1, ACOT7, AP5Z1, GMPR, MT1X,
PEA15, DLL1, PARP10, PPME1, NAPA, NPLOC4, SPECC1, SH3GL2, FLYWCH2, SCHIP1, LPIN3, NEU1, BAG3, TLN1, C7orf25, SNX3, RPP21, TRIM14, TMEM106C, SLC38A3, ARFGEF2, CCDC102B, PLCB3, NAA20, SEC61A1,
TGFB1I1, MYH7B, GSTM3, EHD4, PGM3, E2F1, POSTN, C2CD3, COMMD8, IDH1, USP14, RNF43, TBC1D13, TARS1, GBP3, S100A11, ATG13, MRS2, MID1IP1, CASP4, GLUL, CRK, GBP4, HSPH1, LZTFL1,
NFAT5, AIRIM, MYT1, EPSTI1, LAP3, NEK7, IPO5, RMI1, NIBAN2, ALKBH3, SYNJ2, FADS1, ME1, OLR1, TRAPPC9, CAVIN2, CDK4, RELA, MYH10, DAB2, MELK, CD44, ABHD3, SDC2, REXO1,
CDC25B, HSPBP1, RYR1, PPM1H, ERF, HACD2, FLNB, CLIP1, BST2, STC2, HLA-A, BECN1, PAIP1, COPRS, SERPINE1, C1S, DIPK2A, OPTN, MON1B, ZNHIT2, SERPINH1, TUFT1, OBSL1, COL7A1, DOHH,
NTMT1, ZNF738, SYNC, PSMB2, YAE1, C14orf119, MDGA1, HLA-F, TFAP2A, TSC2, TSC22D2, COMMD2, TKT, PDPK1, PRPS2, SKP2, COMMD10, PET117, RAB43, MID1, SLIT2, MARCKS, KPNA1, CDC123, FUNDC1,
TUBA1B, COMMD5, CAP2, PSG9, CAPNS1, ORC4, ADAMTSL1, CRTAP, FAAP100, STAT2, PFN2, TRIL, NRBP1, TOR1A, RAD23B, MAMLD1, TFE3, STAT1, IFI35, TRIM21, PITPNA, KPNA4, RRM1, PRUNE2, IL6ST,
TRIM38, KPNA2, NCAM2, ZNF286B, MTMR2, UAP1L1, NQO2, NCKAP5L, UBE2L6, PTGR1, MAPRE3, GPC1, PREX2, EIF4A2, DNAJC21, CDR2, UBE2Z, INPPL1, RIPOR1, TLE4, DXO, SNX12, PCDH10, ADAMTS1, RIC8A,
OAS3, NMI, GAPVD1, NDOR1, PSG1, STX6, HERC6, GATA2, DCTN3, TRIM6-TRIM34, CDKN2A, MBOAT7, OTUD1, IRF9, AAGAB, TRAF2, EIF2A, TRIM44, DIAPH3, EVI2A, DYNC1LI2, PIK3C2A, SPART, TNPO2, GLS,
HEBP1, GSK3B, TSC22D1, IFIT1, MAPRE1, COL12A1, UBE2V1, FSTL1, COL5A2, STAM, CEP15, ADAMTSL4, RUNDC1, RNF5, SLC2A6, LRSAM1, MICA, ZWILCH, ANKFY1, CCBE1, LYPD6B, AURKAIP1, SAMD12
